Gene list: negative regulation of macromolecule biosynthetic process
Species: Homo sapiens
Database: Harmonizome dataset GO Biological Process Annotations 2025
Description: Any process that decreases the rate, frequency or extent of the chemical reactions and pathways resulting in the formation of a macromolecule, any molecule of high relative molecular mass, the structure of which essentially comprises the multiple repetition of units derived, actually or conceptually, from molecules of low relative molecular mass. (Gene Ontology, GO_0010558)
Link: http://amigo.geneontology.org/amigo/term/GO:0010558
Set type: biological process
Association: gene-biological process associations from curated gene annotations
Measurement: association by literature curation

Genes (203):
PGR MAPT DGKQ HAVCR2 TMEFF2 CD3E AURKA IFNG HDAC2 SLC2A10 ZNF503 NIBAN2 CILP PTPN22 GATA2 INS NR0B2 ZNF808 TARDBP PDGFB SOX11 CLDN5 FBXW7 NOCT TRIM6-TRIM34
KLF4 SFRP2 PF4 EMILIN1 SLC7A5 HRAS PROC PARP10 NOTCH1 PARK7 PARP14 CNPY2 REL NFKB1 DICER1 FCN3 HDAC1 WWP2 IGF1 CLDN19 ENPP1 PINK1 SMAD5 DDRGK1 ZNF410
DBI CCL3 RACK1 LGMN BMP4 HIF1A CLTC ANXA7 C1D PRKAA1 SMCR8 STK39 SH3GL2 SELENOS STOX1 DAXX ATOH8 DNMT1 PTRH2 GPER1 NTS ADIPOQ EIF2AK1 ERP29 TCEAL1
SIRT1 UPK3B RBL1 MARK1 ESR1 GSK3A GSK3B CRKL TGFB1 HINFP TTBK1 NOTCH2 HAND2 TAF1 YAP1 STC2 SNX12 FGF19 CITED2 KDM4A RBL2 REST SPI1 FLOT2 ROCK2
PICALM CREB3L1 NRXN1 ATP2B4 MECP2 NANOS2 DLL4 ITGB8 AREG SFRP1 BMP2 TAF7 VHL PPP2CB VEGFB APP APLN MYCN ACVRL1 APLNR DDX3X DDX3Y PRKN ABCC2 ADAM10
SFMBT2 YY1 CD46 AP2A1 SLC24A3 DACH1 CHMP1A TIPARP CCR1 PDCD10 SMAD3 ZC3H12A RBMS3 CD28 PSEN1 ZNF148 PPARG C1QTNF3 ENG SETDB2 STAT3 PARP9 CDPF1 CPNE1 CLDN3
TERF2 KDR ID2 PARP15 CCDC3 ZNF281 VEGFA INPP5K DIP2A CNOT7 S100A9 OLFM1 APOE WNT4 IL10 TERT HEY2 CELF1 SMOX ANKRD1 NDFIP2 CXCL8 PRKAR1A SETDB1 TGFB2
OVOL2 MEF2C PLA2G3 GATA5 AGXT POU4F1 RB1 OPRD1 OCLN PRKAA2 NKX3-1 FGF13 CHD4 MYADM TLE5 CD34 NDFIP1 LRP3 FOXP1 ROBO1 LGALS9 GRB10 BMPR1A EDN1 TNF
MSR1 MSX1 IFNA2
